microRNA set: GUK1
Species: Homo sapiens
Database: miEAA, NPInter precursor

microRNAs (5):
hsa-mir-107 hsa-mir-122 hsa-mir-150 hsa-mir-206 hsa-mir-6838
